microRNA set: Nuak2
Species: Mus musculus
Database: miEAA, NPInter mature

microRNAs (12):
- mmu-miR-29a-3p
- mmu-miR-15a-3p
- mmu-miR-29b-3p
- mmu-miR-350-3p
- mmu-miR-29c-3p
- mmu-miR-466l-3p
- mmu-miR-322-3p
- mmu-miR-497a-5p
- mmu-miR-706
- mmu-miR-1306-3p
- mmu-miR-15b-3p
- mmu-miR-3099-3p
